Transcription factor: NCOA2 (nuclear receptor coactivator 2)
Species: Homo sapiens
Database: ChEA3 tissue library, lymphatic
Content: genes co-expressed with the factor in samples of this tissue

Co-expressed genes (300):
HELZ, GPR174, KLHL28, PTPN4, SHPRH, DDHD1, UBE3B, ZNF217, ACP6, FAM169A, RAPGEF6, XRN1, CELF2, SLFN12L, IL2RG, GIT2, LCP2, CRACR2A, YWHAZ, TES, ZKSCAN8, KLF12, CASP2, MAML1, LDHAL6CP,
UBXN2B, CBLB, ZNF207, EMSY, TPP2, KMT2C, RUNX2, ATAD2B, RBL2, ZSCAN25, SACM1L, C5orf58, FRS2, TDP1, PTPN22, TMEM229B, WDFY2, IPCEF1, JMY, SCYL3, CD96, EYA3, RNF4, ARHGEF6, STK26,
EPG5, STK17B, VPS13B, GPATCH8, AC013264.1, BMAL1, RP11-705C15.2, DHX35, HACD4, CENPC, ATF7IP2, PATE4, TOGARAM2, SCAPER, C11orf65, RTKN2, CCDC91, BCOR, IST1, BCAS3, TBC1D31, SLA, AC092881.1, KAT7, MAML2,
TSPYL4, TECRL, RP11-254B13.4, FYTTD1, TXK, CORO2A, GVINP1, AQR, LINS1, ABHD13, KLRB1, SPN, HCFC1, PCIF1, ZNF460, ARHGAP15, SUCLG2P4, LCP1, RABGAP1L, LIG3, ZNF687, TTC31, LATS1, PAK2, ZNF81,
RASSF5, ZNF654, FAM120B, EXOC8, BIN2, GADL1, PHIP, DOCK2, PTGDR, AC008072.1, PRUNE1, RIMOC1, SCML4, CASS4, SLC35D1, N4BP2, CBLL1, KCTD7, ACTR3C, TAPBP, RASA2, GBP4, ATF7IP, GPR68, TMEM41A,
TRGC1, DOCK10, RFX7, VTI1A, TMIGD2, BORCS5, MBNL1, HUWE1, TEC, METTL25, GMCL1, TRAF6, SH2D1B, MARS2, RP11-526D8.11, PAG1, RP11-43D4.2, NLRC3, NAA16, PTER, PARP11, RP11-452D12.1, NPAT, RAB8B, PTPN7,
STAT4, INPP4A, ZNF597, NSUN4, TRDC, PRKCQ, ZFP36L1, SLC25A40, PIGM, TRAPPC11, RNF125, RP11-217O12.1, LRRTM4, ZNF507, IREB2, PDS5B, GCNT7, TOX, TADA1, NBPF2P, FBXO38, EMBP1, VTA1, ENPP4, PCID2,
SLC4A10, KDM4C, LINC02898, TRGV7, CDC42SE1, PHC3, SUSD6, TIAM1, ARMC8, HECTD4, DENND1B, REV3L, TOMM20P2, RPS26P21, ABHD15, ANKRD12, KIAA0825, SELPLG, RP11-16E23.4, RP4-742C19.12, SPICE1, ARHGEF3, POU6F2, INPP4B, MON2,
RSBN1, ZNF292, SPG11, USP38, STAU2, TYW5, TRGV9, C16orf54, MOB3A, VCPIP1, DPF2, CEP83, MKLN1, SYNRG, INPP5B, PIK3R5, RGL4, SLFN5, BCAS2P2, LIF, APOL6, SP4, TRGV10, SH3GL1P1, ZMYM5,
DUSP18, MED12, ZNF75D, DCUN1D1, MPZL3, HTN3, FOXN2, LRRC8D, RP11-5N19.3, ZNF142, IFITM1, EEF1A1P3, FGD3, KDM5A, ELMO2, SLC9A8, ANKRD44, AHI1, RP11-402J7.2, ZNF33A, MGAT4A, AK3P5, UBIAD1, POC1B, STN1,
PDE4D, ARL14EP, DPF3, ZBTB16, RP11-23J18.1, ACTG1P14, SPDYE21, IL18R1, PIK3CD, TMPRSS3, MTMR8, NCOR1, TGOLN2, RAB37, CEP43, SLC3A1, BLTP1, AMER1, USP37, ARHGAP9, PCNX1, CDH8, FCER1G, RAC2, EPS15P1,
RBPJ, TLR1, LPAL2, GAB3, HEATR5B, BCAS1, ABHD18, HIPK1, STAMBPL1, TNFSF11, MAP3K7, PREX1, RP11-460G11.2, DAZAP2, STK10, RNF34, SENP1, BCLAF1, NCR1, RCHY1, WWP2, KIT, AC069063.2, ARID4B, KLRF2
